C1orf35
Homo sapiens, miEAA, NPInter mature

microRNAs (34):
- hsa-miR-127-5p
- hsa-miR-148a-3p
- hsa-miR-148b-3p
- hsa-miR-149-3p
- hsa-miR-152-3p
- hsa-miR-18a-3p
- hsa-miR-18b-5p
- hsa-miR-218-1-3p
- hsa-miR-219a-5p
- hsa-miR-22-3p
- hsa-miR-223-3p
- hsa-miR-28-3p
- hsa-miR-299-3p
- hsa-miR-302a-3p
- hsa-miR-31-5p
- hsa-miR-3139
- hsa-miR-331-3p
- hsa-miR-342-3p
- hsa-miR-370-3p
- hsa-miR-376c-3p
- hsa-miR-425-5p
- hsa-miR-4735-5p
- hsa-miR-494-3p
- hsa-miR-503-3p
- hsa-miR-519d-3p
- hsa-miR-520a-5p
- hsa-miR-520d-5p
- hsa-miR-526b-3p
- hsa-miR-615-3p
- hsa-miR-665
- hsa-miR-6893-3p
- hsa-miR-708-3p
- hsa-miR-760
- hsa-miR-874-3p
